# decreased white adipose tissue amount

Organism: Rattus norvegicus
Source: Rat Genome Database, Mammalian Phenotype annotations

reduced quantity of fat-storing cells/tissue

Genes whose perturbation gives this phenotype (3):
- Bscl2 (BSCL2 lipid droplet biogenesis associated, seipin): PMID:25934999
- Csf1r (colony stimulating factor 1 receptor): PMID:30249809
- Pmch (pro-melanin-concentrating hormone): PMID:19934402

Identifier: MP:0001783
Synonyms: decreased WAT amount; decreased white fat; reduced white adipose tissue amount; reduced white fat; reduced white fat amount
Parent terms: is a abnormal white adipose tissue amount
